Relations of Homo sapiens ZCRB1 in curated interaction databases, through Pathway Commons

ZCRB1 interacts with ABT1 (BioGRID) [PMID 33961781]; ADARB1 (BioGRID) [PMID 33961781]; CBX6 (BioGRID) [PMID 33961781]; CCDC86 (IntAct/BioGRID) [PMID 28514442, 33961781]; CCNL2 (BioGRID) [PMID 33961781]; CTCF (IntAct/BioGRID) [PMID 28514442, 33961781]; DAXX (BioGRID) [PMID 33961781]; DDX21 (IntAct/BioGRID) [PMID 28514442, 33961781]; DKC1 (IntAct/BioGRID) [PMID 28514442, 33961781]; E2F4 (BioGRID) [PMID 35253629]; ELAVL1 (BioGRID) [PMID 19322201]; FARS2 (IntAct/BioGRID) [PMID 28514442, 33961781]; FAU (BioGRID) [PMID 33961781]; FGF8 (IntAct/BioGRID) [PMID 28514442, 33961781]; GAR1 (IntAct/BioGRID) [PMID 28514442]; GLI4 (BioGRID) [PMID 33961781]; GLYR1 (IntAct/BioGRID) [PMID 28514442, 33961781]; H1-1 (IntAct/BioGRID) [PMID 26186194, 28514442, 33961781]; H1-2 (BioGRID) [PMID 33961781]; H1-3 (BioGRID) [PMID 33961781]; H1-4 (IntAct/BioGRID) [PMID 28514442, 33961781]; H1-5 (BioGRID) [PMID 33961781]; H1-6 (IntAct/BioGRID) [PMID 28514442, 33961781]; H1-7 (BioGRID) [PMID 33961781]; H2AB2 (BioGRID) [PMID 33961781].
ZCRB1 interacts with H2AB3 (BioGRID) [PMID 33961781]; H2AC11 (BioGRID) [PMID 33961781]; H2AC13 (BioGRID) [PMID 33961781]; H2AC15 (BioGRID) [PMID 33961781]; H2AC16 (BioGRID) [PMID 33961781]; H2AC17 (BioGRID) [PMID 33961781]; H2AC20 (BioGRID) [PMID 33961781]; H2AC21 (IntAct/BioGRID) [PMID 28514442]; H2AC4 (BioGRID) [PMID 33961781]; H2AC8 (BioGRID) [PMID 33961781]; HNRNPK (BioGRID) [PMID 34133714]; HP1BP3 (BioGRID) [PMID 33961781]; HSPB1 (IntAct) [PMID 32814053]; KRI1 (IntAct/BioGRID) [PMID 28514442, 33961781]; KRR1 (IntAct/BioGRID) [PMID 28514442, 33961781]; LARP1 (IntAct/BioGRID) [PMID 28514442, 33961781]; LARP7 (IntAct/BioGRID) [PMID 28514442, 29845934, 33961781]; LIN28A (IntAct/BioGRID) [PMID 33961781, 34816099]; LIN28B (BioGRID) [PMID 33961781]; LNX1 (BioGRID) [PMID 29121065]; MACROH2A1 (IntAct/BioGRID) [PMID 28514442]; MAFB (BioGRID) [PMID 31822558]; MAK16 (IntAct/BioGRID) [PMID 28514442, 33961781]; MRPL2 (BioGRID) [PMID 33961781]; MYC (BioGRID) [PMID 35013218].
ZCRB1 interacts with MYCN (BioGRID) [PMID 35013218]; NEIL1 (BioGRID) [PMID 33961781]; NIFK (IntAct/BioGRID) [PMID 28514442, 33961781]; NOL12 (IntAct/BioGRID) [PMID 26186194, 28514442]; NOP53 (IntAct/BioGRID) [PMID 28514442, 33961781]; NSA2 (IntAct/BioGRID) [PMID 28514442]; OASL (BioGRID) [PMID 33961781]; PCNA (IntAct) [PMID 26030842]; PDCD7 (IntAct/BioGRID) [PMID 28514442, 33961781]; PEX1 (IntAct) [PMID 32814053]; PHF5A (BioGRID) [PMID 33961781]; PLRG1 (BioGRID) [PMID 22939629]; PNMA8A (BioGRID) [PMID 33961781]; PRR11 (IntAct/BioGRID) [PMID 26186194, 28514442, 33961781]; PRR3 (BioGRID) [PMID 33961781]; PURA (IntAct/BioGRID) [PMID 28514442, 33961781]; RAB5C (IntAct/BioGRID) [PMID 26496610]; RBM19 (IntAct/BioGRID) [PMID 28514442, 33961781]; RBM28 (BioGRID) [PMID 33961781]; RBM47 (BioGRID) [PMID 33961781]; REXO4 (BioGRID) [PMID 33961781]; RNPC3 (IntAct/BioGRID) [PMID 28514442, 33961781]; RNU11 (BioGRID) [PMID 15146077]; RNU12 (BioGRID) [PMID 15146077]; RPF1 (IntAct/BioGRID) [PMID 28514442, 33961781].
ZCRB1 interacts with RPL13A (BioGRID) [PMID 33961781]; RPL17 (BioGRID) [PMID 33961781]; RPL19 (IntAct/BioGRID) [PMID 28514442, 33961781]; RPL23A (BioGRID) [PMID 33961781]; RPL23AP32 (BioGRID) [PMID 33961781]; RPL26 (BioGRID) [PMID 33961781]; RPL26L1 (IntAct/BioGRID) [PMID 28514442, 33961781]; RPL31 (BioGRID) [PMID 33961781]; RPL35 (BioGRID) [PMID 33961781]; RPL36AL (BioGRID) [PMID 33961781]; RPL7A (BioGRID) [PMID 33961781]; RPS10 (BioGRID) [PMID 33961781]; RPS16 (BioGRID) [PMID 33961781]; RPS19 (BioGRID) [PMID 33961781]; RPS2 (IntAct/BioGRID) [PMID 26186194, 28514442, 33961781]; RPS27A (IntAct/BioGRID) [PMID 28514442, 33961781]; RPS3 (IntAct/BioGRID) [PMID 28514442, 33961781]; RPS3A (IntAct/BioGRID) [PMID 28514442, 33961781]; RPS5 (IntAct/BioGRID) [PMID 28514442, 33961781]; RPS6 (BioGRID) [PMID 33961781]; RPS8 (BioGRID) [PMID 33961781]; RPSA (IntAct/BioGRID) [PMID 26186194, 28514442, 33961781]; RPSA2 (BioGRID) [PMID 33961781]; RRS1 (IntAct/BioGRID) [PMID 28514442, 33961781]; RSL1D1 (BioGRID) [PMID 33961781].
ZCRB1 interacts with SF3B1 (IntAct/BioGRID) [PMID 28514442, 33961781, 35271311]; SF3B2 (IntAct/BioGRID) [PMID 28514442, 33961781, 35271311]; SF3B6 (BioGRID) [PMID 35271311]; SLC16A11 (IntAct) [PMID 28666119]; SNRNP35 (IntAct/BioGRID) [PMID 28514442, 33961781]; SNRNP48 (IntAct/BioGRID) [PMID 28514442, 33961781]; SNRNP70 (IntAct/BioGRID) [PMID 28514442, 29802200]; SNRPB (BioGRID) [PMID 33961781, 35271311]; SNRPD2 (BioGRID) [PMID 35271311]; SNRPE (BioGRID) [PMID 33961781]; SNRPF (IntAct/BioGRID) [PMID 28514442, 33961781]; SNRPG (BioGRID) [PMID 33961781]; SRSF3 (BioGRID) [PMID 33961781]; SRSF4 (BioGRID) [PMID 33961781]; SRSF5 (BioGRID) [PMID 33961781]; SRSF6 (BioGRID) [PMID 33961781]; SSB (BioGRID) [PMID 35271311]; STAU2 (IntAct/BioGRID) [PMID 28514442, 33961781]; SURF2 (IntAct/BioGRID) [PMID 26186194, 28514442, 33961781]; SURF6 (BioGRID) [PMID 33961781]; THOC2 (BioGRID) [PMID 22939629]; THOC3 (BioGRID) [PMID 22939629]; THOC7 (BioGRID) [PMID 22939629]; TNIP2 (BioGRID) [PMID 27609421]; U2SURP (BioGRID) [PMID 33961781].
ZCRB1 interacts with UPF1 (IntAct/BioGRID) [PMID 28514442, 33961781]; UTP23 (IntAct/BioGRID) [PMID 28514442, 33961781]; WFS1 (IntAct) [PMID 32814053]; YBX1 (IntAct/BioGRID) [PMID 28514442, 33961781]; YBX2 (IntAct/BioGRID) [PMID 28514442, 33961781]; ZBTB11 (IntAct/BioGRID) [PMID 28514442, 33961781]; ZBTB48 (BioGRID) [PMID 33961781]; ZC3H3 (BioGRID) [PMID 33961781]; ZC3H8 (IntAct/BioGRID) [PMID 26186194, 28514442, 33961781]; ZC3HAV1 (IntAct/BioGRID) [PMID 28514442, 33961781]; ZMAT5 (IntAct/BioGRID) [PMID 28514442, 33961781]; ZNF346 (BioGRID) [PMID 33961781]; ZNF574 (BioGRID) [PMID 33961781]; ZRSR2 (IntAct/BioGRID) [PMID 26186194, 28514442, 33961781]; ZRSR2P1 (IntAct/BioGRID) [PMID 28514442, 33961781].
ZCRB1 is in a complex with DHX15 (CORUM) [PMID 15146077]; PDCD7 (CORUM) [PMID 15146077]; PRPF8 (CORUM) [PMID 15146077]; RNPC3 (CORUM) [PMID 15146077]; SF3B1 (CORUM) [PMID 15146077]; SF3B2 (CORUM) [PMID 15146077]; SF3B3 (CORUM) [PMID 15146077]; SF3B4 (CORUM) [PMID 15146077]; SF3B5 (CORUM) [PMID 15146077]; SF3B6 (CORUM) [PMID 15146077]; SNRNP25 (CORUM) [PMID 15146077]; SNRNP35 (CORUM) [PMID 15146077]; SNRNP48 (CORUM) [PMID 15146077]; SNRPB (CORUM) [PMID 15146077]; SNRPD1 (CORUM) [PMID 15146077]; SNRPD2 (CORUM) [PMID 15146077]; SNRPD3 (CORUM) [PMID 15146077]; SNRPE (CORUM) [PMID 15146077]; SNRPF (CORUM) [PMID 15146077]; SNRPG (CORUM) [PMID 15146077]; YBX1 (CORUM) [PMID 15146077]; ZMAT5 (CORUM) [PMID 15146077]; ZRSR2 (CORUM) [PMID 15146077].